Disease: primary ciliary dyskinesia 23
Species: Drosophila melanogaster
Database: Alliance of Genome Resources disease annotations
Description: A primary ciliary dyskinesia that is characterized by autosomal recessive inheritance with outer dynein arm defect, respiratory distress and recurrent upper and lower airway infections, and variable occurence of situs inversus and has material basis in homozygous or compound heterozygous mutation in the ARMC4 gene on chromosome 10p.
Identifier: DOID:0110609
Synonyms: CILD23; CILIARY DYSKINESIA, PRIMARY, 23, WITH OR WITHOUT SITUS INVERSUS
Parent terms: is a primary ciliary dyskinesia
Evidence codes: IEA electronic annotation

Associated genes (1):
- gudu (gudu): implicated via orthology, IEA based on ODAD2 (Hsa), Odad2 (Mmu)
